# aromatic compound catabolic process

Organism: Homo sapiens
Source: miEAA, miRPathDB GO Biological process mature

microRNAs (36):
hsa-miR-26a-5p, hsa-miR-186-5p, hsa-let-7a-5p, hsa-miR-484, hsa-miR-378a-3p, hsa-miR-615-3p, hsa-miR-99a-5p, hsa-miR-29a-3p, hsa-miR-139-5p, hsa-miR-744-5p, hsa-miR-331-3p, hsa-miR-1296-5p, hsa-miR-22-3p, hsa-miR-505-5p, hsa-miR-877-3p, hsa-miR-221-3p, hsa-miR-652-3p, hsa-miR-148a-3p, hsa-miR-193b-3p, hsa-miR-31-5p, hsa-miR-25-3p, hsa-miR-877-5p, hsa-miR-92a-3p, hsa-miR-1180-3p, hsa-miR-18a-3p,
hsa-miR-149-5p, hsa-miR-15b-5p, hsa-let-7b-5p, hsa-miR-625-3p, hsa-miR-34a-5p, hsa-miR-100-5p, hsa-miR-125b-5p, hsa-miR-423-3p, hsa-miR-125a-5p, hsa-miR-16-5p, hsa-miR-324-3p
